Organism: Homo sapiens
Source: Harmonizome dataset DGIdb Drug Targets 2026
Set type: drug
Association: protein-drug associations by data aggregation and curation
Measurement: association by data aggregation

Genes (17):
IL5 CD80 CXCL10 IFNG ITGB2 SERPINE1 IL2RA BCL2 ANXA1 TRPC5 MYC NR3C1 BDNF ABCB1 TP53 NFE2L2 AR

Gene set: METHYLPREDNISOLONE
Link: https://dgidb.org/results?searchType=drug&searchTerms=METHYLPREDNISOLONE
